# MP_ABNORMAL_KIDNEY_COLLECTING_DUCT_EPITHELIUM_MORPHOLOGY

Organism: Mus musculus
Source: MSigDB 2026.2.Mm, Mammalian Phenotype Ontology

any structural anomaly of the simple cuboidal epithelium lining the lumen of kidney collecting ducts; the mature and differentiated CD epithelium comprises two unique cells types with principal cells responsible for vasopressin-regulated water reabsorption, and intercalated cells regulating acid-base homeostasis; injury to the epithelium is believed to cause epithelial cells to acquire mesenchymal characteristics via epithelial-mesenchymal transition (EMT), a process through which tubular epithelial cells may transform into interstitial fibroblasts and promote renal fibrosis

Members (9):
- Ank3 (ankyrin 3, epithelial)
- Car2
- Cd63 (CD63 antigen)
- Col4a1 (collagen, type IV, alpha 1)
- Fgf7 (fibroblast growth factor 7)
- Foxi1 (forkhead box I1)
- Hsd17b2 (hydroxysteroid (17-beta) dehydrogenase 2)
- Tfcp2l1 (transcription factor CP2-like 1)
- Wnt9b (WNT family member 9B)

Exact source: MP:0011843
